Organism: Caenorhabditis elegans
Source: WormEnrichr library Coexpression Predicted GO Biological Process 2018
Set type: genes predicted for the term from their co-expression with genes already linked to it

Genes (154):
zipt-2.1, aagr-2, hxk-2, sma-10, nep-2, asp-2, C27A7.5, zipt-13, trak-1, unc-22, pxl-1, unc-27, gba-1, ncr-1, cpna-1, mrp-3, ceh-18, asb-2, mlc-1, sulp-7, gly-5, ltah-1.2, rhr-1, wars-1, acox-1.4,
cept-1, snf-3, acl-7, prdh-1, C18B2.5, fshr-1, T16G12.1, ech-5, men-1, vha-16, abhd-3.2, haf-9, vha-5, pbo-4, gon-2, AC3.5, csq-1, ctsa-1.1, mans-2, ctsa-3.1, saeg-1, amt-4, aman-3, kcc-1, nkb-3,
inx-16, dlk-1, pcp-1, Y47G6A.5, cpz-2, pcp-2, gas-1, nhx-2, vha-6, C01B10.3, Y92H12A.2, itr-1, alp-1, gon-1, abt-4, slo-2, F56F10.1, Y70G10A.3, gtl-1, pod-2, R102.4, vha-20, nhx-8, cyp-33C9, avr-15,
C38H2.2, nspg-6, mca-3, mbl-1, srdh-1, fbl-1, ace-2, eelo-2, haao-1, C14H10.3, tdo-2, bcat-1, tnt-2, ZC434.9, Y16B4A.2, F35C8.5, eat-6, R07E3.1, klf-1, pept-3, dpyd-1, R08F11.1, pmt-1, got-1.2, pcp-3,
asp-5, spl-3, gcp-2.1, pgp-3, B0303.11, mlt-7, spl-1, gcy-12, aldo-1, haf-4, lev-11, gpd-2, C04E12.4, aagr-1, egl-8, pgp-11, glna-1, act-5, kcc-2, tax-6, dhcr-24, gpd-3, gcy-28, Y38F2AR.12, cnnm-2,
tat-2, mlc-2, ctsa-2, mrp-1, nuo-5, Y7A5A.1, smp-2, apy-1, bli-3, gta-1, bas-1, bckd-1B, abt-2, pcp-4, catp-7, asg-2, K12H4.7, glo-4, him-4, K02F3.2, pah-1, K07E3.4, tmem-135, Y32F6A.4, strt-10,
tpi-1, adt-2, aqp-7, hpd-1

Gene set: glutamate metabolic process (GO:0006536)
